Organism: Macaca mulatta
Source: Gene Ontology annotations
Aspect: biological process
Evidence codes: IEA electronic annotation

Genes annotated directly (1):
- WNT10A (Wnt family member 10A): involved in, IEA

Further genes annotated to more specific terms (1):
- GATA6 (GATA binding protein 6)

GO term: sebaceous gland development
The process whose specific outcome is the progression of the sebaceous gland over time, from its formation to the mature structure.
Identifier: GO:0048733
Parent terms: is a gland development; part of skin development
Child terms with annotated genes: sebaceous gland cell differentiation (1)
